Organism: Homo sapiens
Source: Enrichr library Rummagene kinases
Set type: gene sets mined from supplementary tables of open-access papers
Resource: https://rummagene.com/

Genes (35):
L3MBTL1, HSPB6, SRGN, TMEM165, ZRANB2, COL12A1, ST6GALNAC2, SFRP4, SEPTIN9, LGI4, LRRC58, TRIL, HNRNPA3, C7, SCUBE3, CERS4, TTC14, TRIM71, CD40, MTUS1, RGS19, GADD45A, DUSP1, DUSP2, MOXD1,
CDKN1A, SLC35A3, SPOCD1, FOXC2, POPDC3, SLC24A3, IGSF8, ITGA3, NTN4, PYGB

Set: PMC6308911-mmc1.xlsx-ENCODE IR IGH NGH-Genes INSR
Study: PMC6308911
